Organism: Xenopus tropicalis
Source: Alliance of Genome Resources disease annotations
Evidence codes: IEA electronic annotation

Associated genes (1):
- yars1 (tyrosyl-tRNA synthetase 1): implicated via orthology, IEA based on YARS1 (Hsa), Yars1 (Mmu)

Disease: Charcot-Marie-Tooth disease dominant intermediate C
A Charcot-Marie-Tooth disease intermediate type that has material basis in heterozygous mutation in the YARS gene on chromosome 1p35.
Identifier: DOID:0110199
Synonyms: autosomal dominant intermediate Charcot-Marie-Tooth disease type C; Charcot-Marie-Tooth neuropathy, dominant intermediate C; CMTDIC; DI-CMTC
Parent terms: is a Charcot-Marie-Tooth disease intermediate type; is a autosomal dominant disease
